# PMC4699037 F1

Organism: Homo sapiens
Source: Enrichr library PFOCR Pathways 2023
Set type: genes read from a pathway figure of a published paper
Resource: https://pfocr.wikipathways.org/

Genes (16):
NANOG, FGF2, BMP4, GSK3B, SOX2, SMAD3, TES, SMAD1, NODAL, SMAD5, LIF, KLF4, SMAD2, JAK2, STAT3, FGF4

Study: PMC4699037
